TCERG1L-AS1
Homo sapiens, Enrichr library lncHUB lncRNA Co-Expression

Set type: genes whose expression correlates most with the named gene across public RNA-seq samples
Resource: https://amp.pharm.mssm.edu/lnchub/

Genes (100):
- AFAP1L2 (actin filament associated protein 1 like 2)
- APLP2 (amyloid beta precursor like protein 2)
- ARMCX2 (armadillo repeat containing X-linked 2)
- ARMCX3 (armadillo repeat containing X-linked 3)
- ATP13A4 (ATPase 13A4)
- BMAL1 (basic helix-loop-helix ARNT like 1)
- CLIP4 (CAP-Gly domain containing linker protein family member 4)
- CRYGN (crystallin gamma N)
- CST6 (cystatin E/M)
- CTNNAL1 (catenin alpha like 1)
- CTSB (cathepsin B)
- DAPK2 (death associated protein kinase 2)
- DCSTAMP (dendrocyte expressed seven transmembrane protein)
- DHRS3 (dehydrogenase/reductase 3)
- DOCK3 (dedicator of cytokinesis 3)
- DOCK9 (dedicator of cytokinesis 9)
- DRC11 (dynein regulatory complex subunit 11)
- DTX4 (deltex E3 ubiquitin ligase 4)
- DUOX1 (dual oxidase 1)
- DUOXA1 (dual oxidase maturation factor 1)
- DUSP6 (dual specificity phosphatase 6)
- ECE1 (endothelin converting enzyme 1)
- ECRG4 (ECRG4 augurin precursor)
- ENTPD1 (ectonucleoside triphosphate diphosphohydrolase 1)
- EPHA4 (EPH receptor A4)
- EPOR (erythropoietin receptor)
- FOXE1 (forkhead box E1)
- FRMD3 (FERM domain containing 3)
- FSCN2 (fascin actin-bundling protein 2, retinal)
- GABRB2 (gamma-aminobutyric acid type A receptor subunit beta2)
- GOLGA8B (golgin A8 family member B)
- HHEX (hematopoietically expressed homeobox)
- IGSF1 (immunoglobulin superfamily member 1)
- INHBB (inhibin subunit beta B)
- INPP5K (inositol polyphosphate-5-phosphatase K)
- ITGA9 (integrin subunit alpha 9)
- KCNJ16 (potassium inwardly rectifying channel subfamily J member 16)
- KIAA1217 (KIAA1217)
- LCA5 (lebercilin LCA5)
- LCN10 (lipocalin 10)
- LCN12 (lipocalin 12)
- LINC02881 (long independently transcribed non-coding RNA 2881)
- LMO3 (LIM domain only 3)
- LONRF2 (LON peptidase N-terminal domain and ring finger 2)
- LPAR5 (lysophosphatidic acid receptor 5)
- LRP5L (LDL receptor related protein 5 like (pseudogene))
- MAPKAPK3 (MAPK activated protein kinase 3)
- MGAT4C (MGAT4 family member C)
- MIEF2 (mitochondrial elongation factor 2)
- MUC15 (mucin 15, cell surface associated)
- MXRA7 (matrix remodeling associated 7)
- NAB2 (NGFI-A binding protein 2)
- NKX2-1 (NK2 homeobox 1)
- NOD1 (nucleotide binding oligomerization domain containing 1)
- NPC2 (NPC intracellular cholesterol transporter 2)
- NPNT (nephronectin)
- PAX8 (paired box 8)
- PDE5A (phosphodiesterase 5A)
- PLPP3 (phospholipid phosphatase 3)
- PPP1R14C (protein phosphatase 1 regulatory inhibitor subunit 14C)
- PPP1R21 (protein phosphatase 1 regulatory subunit 21)
- PROS1 (protein S)
- PRSS45P (serine protease 45, pseudogene)
- PTCHD4 (patched domain containing 4)
- PTPRM (protein tyrosine phosphatase receptor type M)
- RAPGEF3 (Rap guanine nucleotide exchange factor 3)
- RGL3 (ral guanine nucleotide dissociation stimulator like 3)
- RTL4 (retrotransposon Gag like 4)
- RTL5 (retrotransposon Gag like 5)
- RXRG (retinoid X receptor gamma)
- S100A13 (S100 calcium binding protein A13)
- S100A5 (S100 calcium binding protein A5)
- SDC4 (syndecan 4)
- SFTA3 (surfactant associated 3)
- SHE (Src homology 2 domain containing E)
- SLC17A5 (solute carrier family 17 member 5)
- SLC25A29 (solute carrier family 25 member 29)
- SLC27A6 (solute carrier family 27 member 6)
- SNX1 (sorting nexin 1)
- SNX25 (sorting nexin 25)
- SNX5 (sorting nexin 5)
- SPRING1 (SREBF pathway regulator in golgi 1)
- ST3GAL5 (ST3 beta-galactoside alpha-2,3-sialyltransferase 5)
- SYF2 (SYF2 pre-mRNA splicing factor)
- TCERG1L (transcription elongation regulator 1 like)
- TCTN3 (tectonic family member 3)
- TENM1 (teneurin transmembrane protein 1)
- TG (thyroglobulin)
- TLE5 (TLE family member 5, transcriptional modulator)
- TMEM243 (transmembrane protein 243)
- TRPC5 (transient receptor potential cation channel subfamily C member 5)
- TSHR (thyroid stimulating hormone receptor)
- VSTM4 (V-set and transmembrane domain containing 4)
- WDR86 (WD repeat domain 86)
- XPC (XPC complex subunit, DNA damage recognition and repair factor)
- ZBED2 (zinc finger BED-type containing 2)
- ZCCHC12 (zinc finger CCHC-type containing 12)
- ZNF19 (zinc finger protein 19)
- ZNF319 (zinc finger protein 319)
- ZNF486 (zinc finger protein 486)
